GO term: 6,7-dihydropteridine reductase activity
Species: Homo sapiens
Database: Gene Ontology annotations
Description: Catalysis of the reaction: NAD(P)+ + 5,6,7,8-tetrahydropteridine = NAD(P)H + H+ + 6,7-dihydropteridine.
Identifier: GO:0004155
Synonyms: dihydropteridine reductase activity
Parent terms: is a oxidoreductase activity, acting on the CH-NH group of donors, NAD or NADP as acceptor
Aspect: molecular function
Evidence codes: EXP inferred from experiment; IBA biological aspect of ancestor; IDA direct assay; IEA electronic annotation; TAS traceable author statement

Genes annotated directly (1):
- QDPR (quinoid dihydropteridine reductase): enables, IDA PMID:3033643; TAS PMID:3033643; EXP PMID:8262916; IEA; 1 more
